Oguchi disease
Homo sapiens, Enrichr library Rare Diseases AutoRIF Gene Lists

Set type: genes associated with a disease
Resource: https://amp.pharm.mssm.edu/geneshot/

Genes (27):
- CACNA1F (calcium voltage-gated channel subunit alpha1 F)
- CIC (capicua transcriptional repressor)
- CNGA3 (cyclic nucleotide gated channel subunit alpha 3)
- DST (dystonin)
- ERG (ETS transcription factor ERG)
- GAL (galanin and GMAP prepropeptide)
- GNAT1 (G protein subunit alpha transducin 1)
- GRK1 (G protein-coupled receptor kinase 1)
- GRK2 (G protein-coupled receptor kinase 2)
- GRK7 (G protein-coupled receptor kinase 7)
- GRM6 (glutamate metabotropic receptor 6)
- HRK (harakiri, BCL2 interacting protein)
- MTHFR (methylenetetrahydrofolate reductase)
- NR2E3 (nuclear receptor subfamily 2 group E member 3)
- NSF (N-ethylmaleimide sensitive factor, vesicle fusing ATPase)
- NYX (nyctalopin)
- PDE6B (phosphodiesterase 6B)
- PELO (pelota mRNA surveillance and ribosome rescue factor)
- RDH5 (retinol dehydrogenase 5)
- RGS9 (regulator of G protein signaling 9)
- RHO (rhodopsin)
- RNF7 (ring finger protein 7)
- RP2 (RP2 activator of ARL3 GTPase)
- RPE (ribulose-5-phosphate-3-epimerase)
- SAG (S-antigen visual arrestin)
- SRI (sorcin)
- VAMP2 (vesicle associated membrane protein 2)
